# SERPINE1

Organism: Homo sapiens
Source: miEAA, miRTarBase mature

microRNAs (21):
hsa-miR-30c-5p, hsa-miR-145-5p, hsa-miR-224-5p, hsa-miR-138-5p, hsa-miR-192-5p, hsa-miR-3145-5p, hsa-miR-486-5p, hsa-miR-301a-3p, hsa-miR-204-5p, hsa-miR-3977, hsa-miR-30d-5p, hsa-miR-124-3p, hsa-miR-30b-5p, hsa-miR-10a-5p, hsa-miR-148a-3p, hsa-miR-143-3p, hsa-miR-30e-5p, hsa-miR-30a-5p, hsa-miR-519d-5p, hsa-miR-6882-5p, hsa-miR-99a-5p
